Disease: neurodevelopmental disorder with or without autism or seizures
Species: Homo sapiens
Database: GenCC gene-disease validity submissions
Identifier: MONDO:0030994

Genes (1):
- CUL3 (cullin 3): strong (autosomal dominant, Labcorp Genetics (formerly Invitae)) PMID:32341456 PMID:33097317; definitive (autosomal dominant, G2P) PMID:27824329 PMID:31696658; supportive (autosomal dominant, Orphanet) PMID:39301775
